Organism: Xenopus tropicalis
Source: Alliance of Genome Resources disease annotations
Evidence codes: IEA electronic annotation

Associated genes (32):
- acta1 (actin, alpha 1, skeletal muscle): implicated via orthology, IEA based on ACT1 (Sce)
- acta2 (actin alpha 2, smooth muscle): implicated via orthology, IEA based on ACT1 (Sce), ACTA2 (Hsa)
- acta4 (actin alpha 4): implicated via orthology, IEA based on ACT1 (Sce)
- actb (actin, beta): implicated via orthology, IEA based on ACT1 (Sce)
- actc1 (actin, alpha, cardiac muscle 1): implicated via orthology, IEA based on ACT1 (Sce)
- actg1 (actin gamma 1): implicated via orthology, IEA based on ACT1 (Sce)
- adam10 (ADAM metallopeptidase domain 10): marker via orthology, IEA based on Adam10 (Rno)
- adam17 (ADAM metallopeptidase domain 17): marker via orthology, IEA based on Adam17 (Rno)
- col1a1 (collagen, type I, alpha 1): marker via orthology, IEA based on COL1A1 (Hsa)
- col6a3 (collagen type VI alpha 3 chain): marker via orthology, IEA based on COL6A3 (Hsa)
- cxcl10 (C-X-C motif chemokine ligand 10): marker via orthology, IEA based on CXCL10 (Hsa)
- cxcl9 (C-X-C motif chemokine ligand 9): marker via orthology, IEA based on CXCL10 (Hsa)
- cxcr3.2 (C-X-C motif chemokine receptor 3 gene 2): marker via orthology, IEA based on CXCR3 (Hsa)
- flna (filamin A): marker via orthology, IEA based on FLNA (Hsa)
- LOC100489735 (matrix metalloproteinase-18): marker via orthology, IEA based on MMP8 (Hsa)
- LOC100491214 (matrix metalloproteinase-18): marker via orthology, IEA based on MMP12 (Hsa)
- LOC100491547 (matrix metalloproteinase-18): marker via orthology, IEA based on MMP12 (Hsa), MMP8 (Hsa)
- lox (lysyl oxidase): implicated via orthology, IEA based on LOX (Hsa)
- mfap5 (microfibril associated protein 5): implicated via orthology, IEA based on MFAP5 (Hsa)
- MGC75582 (MGC75582, possible similarity to act2): implicated via orthology, IEA based on ACT1 (Sce)
- mmp1 (matrix metallopeptidase 1): implicated via orthology, IEA based on MMP1 (Hsa) | marker via orthology, IEA based on MMP1 (Hsa), MMP8 (Hsa)
- mmp14 (matrix metallopeptidase 14): marker via orthology, IEA based on MMP14 (Hsa)
- mmp2 (matrix metallopeptidase 2): marker via orthology, IEA based on Mmp2 (Rno)
- mmp9.2 (matrix metallopeptidase 9 gene 2): marker via orthology, IEA based on MMP9 (Hsa), Mmp9 (Rno) | implicated via orthology, IEA based on MMP9 (Hsa)
- myh11 (myosin heavy chain 11): implicated via orthology, IEA based on MYH11 (Hsa)
- mylk (myosin light chain kinase): implicated via orthology, IEA based on MYLK (Hsa)
- prkg1 (protein kinase cGMP-dependent 1): implicated via orthology, IEA based on PRKG1 (Hsa)
- serpine1 (serpin peptidase inhibitor, clade E (nexin, plasminogen activator inhibitor type 1), member 1): marker via orthology, IEA based on SERPINE1 (Hsa)
- thsd4 (thrombospondin type 1 domain containing 4): implicated via orthology, IEA based on THSD4 (Hsa)
- timp1 (TIMP metallopeptidase inhibitor 1): marker via orthology, IEA based on TIMP1 (Hsa)
- timp2 (TIMP metallopeptidase inhibitor 2): marker via orthology, IEA based on TIMP2 (Hsa)
- timp3 (TIMP metallopeptidase inhibitor 3): marker via orthology, IEA based on TIMP3 (Hsa)

Further genes annotated to more specific terms (2):
tgfbr1, tgfbr2

Disease: thoracic aortic aneurysm
An aortic aneurysm that is located in the thoracic aorta.
Identifier: DOID:14004
Synonyms: thoracic aortic aneurysm and aortic dissection; THORACIC AORTIC ANEURYSM OR DISSECTION; Thoracic Aortic Aneurysms; Thoracic Aortic Aneurysms and Aortic Dissections; Thoracic Aortic Aneurysms and Dissections; thoracoabdominal aortic aneurysm
Parent terms: is a aortic aneurysm
Child terms with annotated genes: Loeys-Dietz syndrome 2 (1); Loeys-Dietz syndrome 1 (1)
